Organism: Rattus norvegicus
Source: Rat Genome Database disease ontology annotations
Evidence codes: ISO sequence orthology

Genes annotated directly (3):
- Bax (BCL2 associated X, apoptosis regulator): ISO PMID:16511931
- Bcl2 (BCL2, apoptosis regulator): ISO PMID:16511931
- Fas (Fas cell surface death receptor): ISO PMID:16511931

Disease: Kashin-Beck Disease
Disabling osteochondrodysplasia with OSTEOSCLEROSIS, cone-shaped METAPHYSIS, and shortening of the DIAPHYSIS. It is endemic in parts of Siberia and northern China. Mineral deficiencies (e.g., selenium, iodine), fungal cereal contamination, and water contamination may be contributing factors in its etiology.
Identifier: DOID:9004038
Parent terms: is a osteochondrodysplasia
